Curated Gene Ontology annotations of one organism
Evidence codes: ISS sequence or structural similarity

extracellular region (cellular component, GO:0005576)
- PPY (Pancreatic polypeptide): located in, ISS

Organism: Chinchilla chinchilla
